Kinase: PBK (PDZ binding kinase)
Species: Homo sapiens
Database: KEA3, PIPs library
Content: binding partners predicted by PIPs

Interacting proteins (12):
CDC25A, CDC25C, CDC6, FZR1, HLA-DMB, LSM8, MAP2K1, MAP2K2, MAPK3, NRAS, TPT1, YWHAB
